# endoplasmic reticulum membrane organization (GO:0090158)

Organism: Homo sapiens
Source: miEAA, GO Annotations indirect mature

microRNAs (171):
hsa-miR-6736-3p hsa-miR-5571-5p hsa-miR-122b-5p hsa-miR-5586-3p hsa-miR-4768-3p hsa-miR-138-1-3p hsa-miR-148b-3p hsa-miR-6069 hsa-miR-4714-5p hsa-miR-502-3p hsa-miR-3910 hsa-miR-3926 hsa-miR-513c-3p hsa-miR-561-5p hsa-miR-4531 hsa-miR-216a-5p hsa-miR-6879-5p hsa-miR-485-5p hsa-miR-6876-5p hsa-miR-3190-5p hsa-miR-6787-3p hsa-miR-124-3p hsa-miR-20a-5p hsa-miR-3150a-3p hsa-miR-6731-5p
hsa-miR-1304-5p hsa-miR-519d-5p hsa-miR-3613-3p hsa-miR-625-5p hsa-miR-448 hsa-miR-34b-3p hsa-miR-328-3p hsa-miR-5698 hsa-miR-5010-5p hsa-miR-98-5p hsa-miR-5690 hsa-miR-506-3p hsa-miR-20b-5p hsa-miR-6825-5p hsa-miR-7160-5p hsa-miR-1306-5p hsa-miR-6739-3p hsa-miR-4649-3p hsa-miR-3175 hsa-miR-6721-5p hsa-miR-5011-3p hsa-miR-4436b-3p hsa-miR-6808-5p hsa-miR-3616-3p hsa-miR-4632-5p
hsa-miR-374a-3p hsa-miR-873-5p hsa-miR-665 hsa-miR-6893-5p hsa-miR-548s hsa-miR-6880-5p hsa-miR-185-5p hsa-miR-6746-5p hsa-miR-519d-3p hsa-miR-7703 hsa-miR-648 hsa-miR-93-5p hsa-miR-4257 hsa-miR-551b-5p hsa-miR-1229-3p hsa-miR-6735-5p hsa-miR-8071 hsa-miR-1343-5p hsa-miR-1972 hsa-miR-1911-3p hsa-miR-4478 hsa-miR-3714 hsa-miR-6826-3p hsa-miR-4639-3p hsa-miR-4722-5p
hsa-miR-7843-5p hsa-miR-620 hsa-miR-6847-5p hsa-miR-518f-3p hsa-miR-4797-5p hsa-miR-501-3p hsa-miR-6771-5p hsa-miR-196b-5p hsa-miR-4794 hsa-miR-4476 hsa-miR-3679-3p hsa-miR-4327 hsa-miR-3614-5p hsa-miR-6756-3p hsa-miR-331-3p hsa-miR-514a-5p hsa-let-7b-5p hsa-miR-17-5p hsa-miR-4306 hsa-miR-198 hsa-miR-513a-3p hsa-miR-375-3p hsa-miR-4772-3p hsa-miR-6763-5p hsa-miR-4424
hsa-miR-3127-3p hsa-miR-4644 hsa-miR-4723-5p hsa-miR-664b-3p hsa-miR-3606-3p hsa-miR-561-3p hsa-miR-7111-5p hsa-miR-142-3p hsa-miR-664a-5p hsa-miR-491-3p hsa-miR-1827 hsa-miR-30a-5p hsa-miR-574-5p hsa-miR-6867-5p hsa-miR-329-3p hsa-miR-153-3p hsa-miR-5696 hsa-miR-218-5p hsa-miR-874-5p hsa-miR-34c-3p hsa-miR-335-5p hsa-miR-5695 hsa-miR-4665-5p hsa-miR-6884-5p hsa-miR-335-3p
hsa-miR-6870-5p hsa-miR-6771-3p hsa-miR-552-3p hsa-miR-6845-3p hsa-miR-939-5p hsa-miR-3941 hsa-miR-3974 hsa-miR-92a-3p hsa-miR-136-5p hsa-miR-106b-5p hsa-miR-571 hsa-miR-3925-3p hsa-miR-515-5p hsa-miR-8085 hsa-miR-6849-3p hsa-miR-484 hsa-miR-4712-5p hsa-miR-4761-5p hsa-miR-579-3p hsa-miR-6758-5p hsa-miR-4740-3p hsa-miR-1304-3p hsa-miR-4525 hsa-miR-3929 hsa-miR-22-3p
hsa-miR-8485 hsa-miR-940 hsa-miR-101-3p hsa-miR-877-3p hsa-miR-1270 hsa-miR-6890-3p hsa-miR-519e-5p hsa-miR-362-3p hsa-miR-6856-5p hsa-miR-1285-5p hsa-miR-603 hsa-miR-770-5p hsa-miR-339-5p hsa-miR-587 hsa-miR-8065 hsa-miR-6500-3p hsa-miR-3664-5p hsa-miR-498-5p hsa-miR-1305 hsa-miR-342-3p hsa-miR-1275
